Hereditary Fibrosing Poikiloderma with Tendon Contractures, Myopathy, and Pulmonary Fibrosis
Homo sapiens, Rat Genome Database disease ontology annotations

Identifier: DOID:9001346
Synonyms: Poikiloderma, hereditary sclerosing, with tendon and pulmonary involvement; POIKTMP
Parent terms: is a muscular disease; is a pulmonary fibrosis; is a Hereditary Sclerosing Poikiloderma; is a Contracture
Evidence codes: IAGP association of genotype and phenotype

Genes annotated directly (1):
- FAM111B (FAM111 trypsin like peptidase B): IAGP from ClinVar; IAGP from OMIM; IAGP from ClinVar PMID:17034542; 2 more
